Organism: Sus scrofa
Source: Gene Ontology annotations
Aspect: biological process
Evidence codes: IEA electronic annotation

Genes annotated directly (3):
- GREM1 (gremlin 1, DAN family BMP antagonist): involved in, IEA
- CER1 (cerberus 1, DAN family BMP antagonist): involved in, IEA
- NBL1 (NBL1, DAN family BMP antagonist): involved in, IEA

GO term: determination of dorsal identity
Determination of the identity of part of an organism or organ where those parts are of the type that occur in the dorsal region. Identity is considered to be the aggregate of characteristics by which a structure is recognized.
Identifier: GO:0048263
Parent terms: is a dorsal/ventral pattern formation; part of determination of dorsal/ventral asymmetry
